ZNF300 (zinc finger protein 300)
Homo sapiens, ChEA3 tissue library, brain

Content: genes co-expressed with the factor in samples of this tissue

Co-expressed genes (300):
ZDHHC20P1, GHSR, CTD-2045M21.1, TUT4, AC002543.2, CYSLTR2, NDUFA5P2, MKLN1, NREP, ZNF227, ATP6V1G1P7, SRSF3, STMN1, MMS22L, PABPC1P1, TRIM77, TUBA1A, RP11-986E7.2, POLR2KP1, RP11-114F3.5, EFCAB9, LINC02210, RP11-333E13.2, PPP1CB, SRSF10,
CEP95, PRR14L, RP11-757G14.3, RP11-693N9.2, SLC5A1, SPATA31D1, RPLP0P7, FZD3, MBIP, SRSF6, POLR2B, THUMPD1, ZNF140, DPYSL2, NFIB, BNIP3L, TUBB, HMGB1, H3-3B, DDX5, SGO1P1, SOX4, LRP6, FAM76B, WSB1,
TOB1, HNRNPA0, DNAJB7, SYNE2, SASS6, GSTA4, MTPAP, ZNF491, TEX35, PRDM7, EIF4G2, NFIA, ARID2, ZNF439, HMGCS1, AEBP2, IDH1, CLCN3P1, LDHAL6CP, PRPF40A, SETBP1, FNBP1L, ZNF532, TOP2B, RP11-3K16.1,
IGDCC4, NHSL1, CHP2, RP11-293G6__B.8, ZPBP2, SLCO4C1, SOX9, DELEC1, ZNF286A, PHIP, POGZ, NUSAP1, KBTBD2, RDH16, CASP2, CSNK1A1, TMEM33, AP3M1, TCF4, ANKRD10, TMEM236, TNKS2, ZBP1, POTEC, SRGAP2C,
CD180, PTEN, NONO, C6orf62, TIA1, BCL11A, KLHL28, ZNF117, ALPK1, ESD, RP11-346C16.1, ZNF286B, DDX3X, ZNF714, CEP78, RP11-125O5.2, EIF4E, EYA4, MTF2, RIMKLB, TECRL, MAPK1IP1L, PAXBP1, CKS2, SSBP2,
ZNF292, NEUROD6, TOPORS, MARK2P11, RAD21, PPIL3, LCORL, GSE1, RP11-395L14.17, MSH6, ZNF146, FCRL1, BNIP2, THOC2, RBPJ, COPB1, KDM5B, CBX5, MPPED2, TCF12, FANCD2, RP11-457P14.6, MDM4, OR7A5, FAM117B,
LCOR, KIF20B, SF3B1, FAUP2, GNAI3, FOXG1, THRAP3, LBR, PPIP5K2, ZNF451, HMGN2P23, CTD-2554C21.2, CNOT2, ZNF285CP, PPP6R3, ARRDC3, LDHB, RBMX, ORC3, ETNK1, DCX, NAA15, TRA2A, HMGN2, HBP1,
TIGD1, SLC39A9, WTAP, CYP4F8, ARF6, XPR1, RRM1, CENPF, SNCAIP, VNN1, DCUN1D4, ANP32E, INO80D, HNRNPLL, ZNF621, ZC2HC1A, C18orf54, TMPO, GABPB2, RP11-453N18.1, ZNF410, DMTF1, ZIM2, RND3, VDAC3,
APPL2, FOXD4L4, ZNF716, POTEH, BCL11B, USP26, TOP2A, NUP214, AC002056.3, PDS5B, PAPOLA, DYNAP, PRKD3, RP11-708L7.7, ZDHHC13, RP11-572P18.1, AC011998.2, PTPRZ1, SMC3, BCLAF1, AMD1P4, RP11-569A2.2, SRGAP2B, AKAP13, CDK1,
SNRPGP10, CCAR1, RP11-484L7.2, CEP162, ASPM, CEP170, XRCC5, BZW1, NXNL2, SUPT16H, FDFT1, WNK3, CCDC14, HAT1, NUDT19, RANBP17, PLCZ1, SLC22A16, CREB5, TRIB2, MAP3K1, RP11-749H20.3, RP4-635E18.9, MMAA, NNAT,
MRE11, RP11-384K6.6, FAM111A, TLK1, SET, GPBP1, DLX2, ZNF700, KANSL1, DDX47, INTS6, KLF7, FCF1P5, PSMB5, PUS7L, ARF4, TRIM24, SPDYE21, ERVW-1, SEPTIN11, NUP107, GLCCI1, BAZ2B, ULK4P3, RARS2,
TET2, PATE4, WDR6, ACVR2A, SMC4, USP9YP21, AC008072.1, RBM5, XX-CR54.1, GALR1, DCC, RP1-76C18.1, ATAT1, ORC4, SPDYE2, MORF4L1, NKAIN3, RESF1, CKAP2L, WEE1, PAPOLG, MARCKS, XRRA1, RP11-38C17.1, ATOSA
